premature protein localization to mitotic spindle
Schizosaccharomyces pombe, PomBase single-locus phenotype annotations

A cell phenotype observed in the vegetative growth phase of the life cycle in which the localization of a protein to the mitotic spindle begins earlier than normal.

Identifier: FYPO:0004383
Synonyms: advanced protein localization to mitotic spindle; premature protein localisation to mitotic spindle; premature protein localization to spindle during mitosis; premature protein localization to spindle during vegetative growth
Parent terms: is a abnormal protein localization to mitotic spindle

Genes whose perturbation gives this phenotype (2):
- mde4 (microtubule-site clamp monopolin complex subunit Mde4): mde4-12A (amino_acid_mutation, Not assayed or wild type, microscopy) PMID:19523829
- cdc2 (cyclin-dependent protein kinase Cdk1/Cdc2): cdc2-as (amino_acid_mutation, Not assayed or wild type, microscopy) PMID:20935472
